Intestinal epithelial stem cell, Intestine
Mus musculus, CellMarker 2.0

Cell Ontology: CL:0000034
Papers: Characterization of Lgr5-positive epithelial cells in the murine thymus. European journal of immunology 2013 (PMID 23423968)
Tissue: Intestine
Condition: normal

Marker genes (1):
- Lgr5 (leucine rich repeat containing G protein coupled receptor 5): experiment (PMID 23423968)
